Organism: Mus musculus
Source: Alliance of Genome Resources curated wild-type expression
Aspect: anatomical structure

Genes expressed here (5):
- Chrnb1 (cholinergic receptor nicotinic beta 1 subunit): (TS23, RNA in situ) PMID:21267068
- Hspb2 (heat shock protein family B (small) member 2): (TS23, RNA in situ) PMID:21267068
- Hspb3 (heat shock protein family B (small) member 3): (TS23, RNA in situ) PMID:21267068
- Itgb1bp2 (integrin beta 1 binding protein 2): (TS23, RNA in situ) PMID:21267068
- Krtap13-20 (keratin associated protein 13-20): (TS23, RNA in situ) PMID:21267068

Structure: tarsus rest of mesenchyme
Identifier: EMAPA:18502
Parent terms: part of tarsus
